negative regulation of striated muscle cell apoptotic process
Homo sapiens, miEAA, miRPathDB GO Biological process mature

microRNAs (2):
- hsa-miR-6881-5p
- hsa-miR-34a-5p
